Organism: Homo sapiens
Source: Enrichr library BioPlex 2017
Set type: proteins that physically interact with the named protein or belong to its complex
Resource: http://bioplex.hms.harvard.edu/

Genes (11):
ANGPTL2, CAMK2D, CARNMT1, ELP6, HDAC1, MBD3L1, NTAQ1, P4HB, RASSF8, RBBP7, ZNF219

Set: ZBTB2
